Transcription factor: ZNF746 (zinc finger protein 746)
Species: Homo sapiens
Database: ChEA3 tissue library, skin
Content: genes co-expressed with the factor in samples of this tissue

Co-expressed genes (300):
PPP1R26P1, RP11-192H23.4, SAPCD2P3, SAMD11P1, RP11-253M7.3, SLC22A20P, AMDHD1, YBX1P4, KRT18P57, ZBTB12BP, METTL21A, TYRO3P, ABT1P1, MT-ND5, BBS5, RASEF, C15orf40, TBX3, SSTR1, MARCKSL1P1, CDC42EP3P1, RP4-756H11.4, ORC6, SLC38A9, HNRNPRP1,
RP11-239C9.1, RP11-395C17.1, MTND4P12, FLCN, CTD-2522E6.4, MS4A4E, ID1, AC011999.1, SLFNL1, PRMT1P1, DENND3, SMAD7, CTB-75G16.1, RP11-567G24.1, BRD2, RP11-397P13.6, RP11-974F13.5, RP13-672B3.5, JRK, ANKLE2, TUBB3P2, ABHD17AP3, MAP3K12, RP11-193I22.2, RP11-1J11.1,
U2AF1, SEBOX, GOSR1, RPS20P31, SLC25A2, RP11-823P9.3, CITED2, TMPPE, MCCD1, PEX26, RUNX1, RP1-66H9.1, YPEL4, MIDN, CRIPTOP6, AMOTL2, RP11-392O18.2, SLC7A5P2, RP11-451F14.1, SLC25A39P1, DLX2, FBXL14, AK3P5, AC008522.1, CYP3A5,
CAV3, EIF4BP5, MECP2, CSNK1D, SMG1P7, ACTG1P3, MTCL2, SDHCP3, CTC-571O20.1, CLK3, RP11-346C16.2, TSSC2, AC012362.3, NRG1, RP11-39E3.4, AC083855.5, VMP1, BRD7P4, DPY19L2P2, RP11-90O23.1, DCLK2, GJA1P1, NFKBIZ, SLC2A3P4, HNRNPA1P49,
RILPL2, MTCYBP18, OPA3, TPST2P1, CYCSP40, C2CD3, PRELID1P3, USF1P1, RP11-635N19.2, MTCYBP3, TERT, MESTP1, ZSCAN25, UAP1L1, NUTF2P5, RP11-17E4.1, RP11-674I16.1, CACNA1C, HUS1B, RP11-1H8.1, MED9, EGLN2, IGHEP2, KCNN2, USP36,
RP11-188C12.2, YRDCP2, RP11-445J14.1, FAM204CP, NBPF1, MT-ND4L, KLF6, HNRNPMP1, TBC1D10A, WTIP, AEN, DNM1P51, TRA2B, ABL2, TRIM11, KNOP1P2, MRPS5, ST3GAL2, RYKP1, PABPC4L, RP11-100G15.12, AC004893.10, PSMD10P1, KLF2, CEP295NL,
HIC1, DAGLB, GPR17, TLE4, RBPMS2P1, AVL9, MEAK7, PEAK1, RP11-1H8.4, SSH1, OR4F15, PCDHGC5, ADAMTS1, OR7E100P, RP11-274J7.3, DNM1P38, TANC2, NUTM2G, EPC1, FAM43A, RPTOR, PARP15, RP1-131F15.2, GCNT7, PGS1,
PPP1R1AP1, POU5F1P4, CCDC71L, DNMBP, TRIM17, GATD1, CHFR, FARP1, ZFP36, MRTFA, RAB26, KCTD10, DUSP1, CHTOP, KLC1, WASH5P, RPL31P60, ING5, NUTM2D, ZNF687, SERTAD2, SHROOM3, SOCS3, KRT8P29, MT-ND1,
SRGAP1, SMCR8, EXT1, ASB1, ARHGAP17, TCF3P1, RP3-522J7.5, KRT18P31, NRDE2, DDTP1, LRRC4, FOXL1, SRCAP, BMPR1AP1, SPDYE16, SPRY4, DIP2C-AS1, NPLOC4, SLC27A1, RP11-576N17.3, AC012513.4, RPL13P6, WDFY2, LRCH3, FBXL12,
CCDC85C, ARL17A, AC096921.2, NUTM2B, RNASE10, WASH2P, PPP1R10, RP11-214J9.1, PCSK7, TRIM56, PHF12, CCN1, RP11-478C6.2, CLCN6, ATP6V0CP1, EHMT1, RP11-848G14.5, ZNF574, AC130709.1, RP11-700F16.2, RDH16, RP11-174O3.3, RP11-136F16.2, RNF115, IER5,
RNF152P1, RP11-357G3.1, MASP2, ORAI2, ZKSCAN8, RP11-56B16.1, ERVFRD-1, PCDH10, HAPSTR1, BRD4, SOCS2, SPDYE6, RP11-212D19.5, TMPRSS9, ATP6V1G1P6, IRGQ, KANK1, AHRR, OR4F14P, LRCH4, TIPARP, MED15, ID3, ACOT11, MTCO1P29,
AP1M1, MAFG, PDE1C, MEF2D, DYRK3, CTD-2228K2.1, SLC35E3, ASB6, SCO1, POLR2J3, LRRC37A2, SNX22, C4orf36, SPDYE5, BRF1, GSG1, RP11-393I2.2, CDKN1B, NAV1, TRPM4, PLEKHO1, TSPYL4, SLC16A3, AL136097.1, RBMXL3
